Gene list: exocytosis
Species: Homo sapiens
Database: Harmonizome dataset GO Biological Process Annotations 2023
Description: A process of secretion by a cell that results in the release of intracellular molecules (e.g. hormones, matrix proteins) contained within a membrane-bounded vesicle by fusion of the vesicle with the plasma membrane of a cell. This is the process in which most molecules are secreted from eukaryotic cells. (Gene Ontology, GO_0006887)
Link: http://amigo.geneontology.org/amigo/term/GO_0006887
Set type: biological process
Association: gene-biological process associations from curated gene annotations
Measurement: association by literature curation

Genes (87):
SYTL1, SNAP23, WASHC3, RAB31, RAB11A, SYTL4, ARFGEF1, CRHBP, WASH2P, RAB3A, SYTL2, SYTL5, STEAP2, CCL3, TMEM79, TMEM167B, CCR1, VAMP3, RAB10, STX1A, RAB3IP, EXOC4, STX1B, TNFAIP2, EXOC5,
STX2, SYNGR1, TMEM167A, RAB11FIP2, SYNGR2, WASH6P, CCL8, ANK1, VAMP2, TMED10, WASHC1, STX11, NSF, SYNGR3, RAB11B, RAB26, DOC2A, MYH9, CADPS, WASH3P, EXOC3, STX17, SYTL3, EXOC3L4, COPS5,
STX3, RAB25, EXOC3L1, MIA3, DNAJC5, WASH4P, WIPF3, RPH3A, RAB11FIP5, RIMS1, EXOC7, EXOC6B, DOC2B, RPH3AL, ABCA12, RAB11FIP1, SNAP47, RAB27A, CPLX1, SCRN1, EXOC6, EXOC2, VAMP7, RAB3IL1, SNAP25,
TRAPPC11, CCL5, JAGN1, PRSS12, STX19, CDK16, STX4, CADPS2, NLRP5, SNAP29, EXOC8, PIK3C2A
